Organism: Macaca mulatta
Source: Gene Ontology annotations
Aspect: biological process
Evidence codes: IEA electronic annotation

Genes annotated directly (1):
- ZIC3 (Zic family member 3): involved in, IEA

Further genes annotated to more specific terms (1):
- FOXC1 (forkhead box C1)

GO term: paraxial mesoderm development
The process whose specific outcome is the progression of the paraxial mesoderm over time, from its formation to the mature structure. The paraxial mesoderm is the mesoderm located bilaterally adjacent to the notochord and neural tube.
Identifier: GO:0048339
Parent terms: is a mesoderm development; is a mesenchyme development
Child terms with annotated genes: paraxial mesoderm morphogenesis (1)
